Gene list: LCLC-103H
Species: Homo sapiens
Database: Harmonizome dataset Klijn et al., Nat. Biotechnol., 2015 Cell Line Gene CNV Profiles
Description: disease: carcinoma, large cell (Cell Line Ontology, CLO_0007282)
Set type: cell line
Association: gene-cell line associations by copy number variation of gene across cell lines
Measurement: copy number variation by microarray

High copy number (324):
DMRT3, DMRT1, DMRT2, HLA-A, KANK1, PLIN2, DENND4C, SMARCA2, RRAGA, SCARNA8, HAUS6, KCNV2, DOCK8-AS1, FAM138C, DDX11L5, MIR1302-9, ZNG1A, WASHC1, FOXD4, MIR4473, PUM3, VLDLR, HCG4B, MIR3650, LIFR-AS1,
VLDLR-AS1, MIR491, MIR4474, ITGA2, DMAC1, MLLT3, DSERG1, GLIS3, RFX3, MIR101-2, RCL1, AMACR, C1QTNF3-AMACR, SLC1A1, PLPP6, C1QTNF3, SPATA6L, GLDC, SLC45A2, NORAD, PDCD1LG2, IL33, CNBD2, TPD52L3, KDM4C,
UGT3A1, CAPSL, LOC100506406, SCAND1, GLIS3-AS1, PHF20, ITGA1, RXFP3, CD274, ADAMTS12, CDH6, UGT3A2, CDC37L1, C5orf22, MLANA, UHRF2, LOC642366, IL7R, AK3, LIFR, MIR4665, RANBP6, DROSHA, ERMP1, BRD10,
NNT, SAR1B, NNT-AS1, MIR580, LMBRD2, RIC1, TARS1, SKP2, PAIP1, C5orf34, PLGRKT, OSMR, LOC729915, JADE2, SPEF2, TMEM267, CCL28, HMGCS1, ISL1, FYB1, ICE1, CDH12, REREP3, NADK2, LCN10,
MIR1268A, LOC340107, SNORA17A, SNHG7, SNORA17B, HCN1, LCN6, RICTOR, MIR4292, RPS6, OR4N3P, RANBP3L, A1CF, OR4M2, OR4N4, MRPS30, ASAH2B, PRDM9, PMCHL1, LOC100128593, DNAJC9, MRPS16, FAM149B1, LOC100506217, GUSBP1,
LOC100506674, DNAJC9-AS1, MIR4674, CCDC183-AS1, LCN8, LCN15, FGF10, AP3M1, ECD, CCDC183, DIPK1B, LOC642131, DNAH5, CFAP70, ANXA7, MSS51, PPP3CB, TMEM141, IFNK, VCL, USP54, LOC100287592, PARP8, CDH18, FOCAD,
SLC24A2, EMB, ACER2, MAP1LC3BP1, PURPL, LSP1P3, MYOZ1, SYNPO2L, LINC01194, LINC01451, CDH9, CHCHD1, ZSWIM8, CDH10, AGPAT2, BMS1P4, AGAP5, GLUD1P3, SEC24C, ZSWIM8-AS1, NDST2, POFUT4, TENT4A, LINC02899, SRD5A1,
EGFL7, LOC727924, CAMK2G, MIR126, LOC100130746, PELO, PLAU, C10orf55, EGFLAM-AS2, EGFLAM, DAP, MYO10, RAB23, BAG2, EGFLAM-AS4, LINC01020, C9, ADCY2, MIR4278, MIR548U, ROPN1L, C6, DOCK8, PLCXD3, OXCT1,
RIMOC1, ANKRD33B, RABL6, FBXO4, NUDT13, NPR3, LOC100506188, PDZD2, LOC100133299, CFAP90, RETREG1, CMBL, MTMR12, GHR, PTGER4, TTC33, BASP1-AS1, MARCHF6, PRKAA1, SNORD72, RPL37, LOC100506548, PRLR, TRIO, ZNF622,
FLJ32255, LOC730974, MIR4279, FASTKD3, LOC100130744, LOC153684, LOC100132356, SEMA5A, LOC648987, CTNND2, NF1P2, CCT5, ADAMTS16, ANXA2R, ANKH, OTULINL, OTULIN, ZFR, MIR579, CARD6, LOC100506639, MIR4637, LOC100128508, MTRR, LOC729506,
BASP1, SELENOP, CCDC152, ZBTB35, NIPBL, ATPSCKMT, GDNF, PTPRD, MIR4458HG, AGXT2, MROH2B, LOC401177, MIR4636, C7, DNAJC21, SNHG18, LOC646719, SNORD123, NIM1K, MIR4458, ZNF451, SUB1, CPLANE1, MARCHF11, BRIX1,
RAD1, SMARCC1, LOC401176, NUP155, LOC340113, GOLPH3, KIF9-AS1, TTC23L, SETD2, NRADDP, WDR70, NBEAL2, CSPG5, PRIM2, DHX30, RAI14, MIR1226, ELP6, CCDC12, MAP4, MIR887, PTPN23, LOC285692, SCAP, KLHL18,
PRSS42P, PRSS46P, PRSS45P, KIF9, MIR4443, CAMP, PRSS50, PTH1R, TAS2R1, TMIE, LOC442132, MYL3, CRIPTO, CDC25A, LOC100132146, ALS2CL, FBXL7, DAB2, SLC1A3, GACAT2, RAB12, MTCL1, JAK2, NSUN2

Low copy number (1145):
APOL2 APOL4 APOL1 RASD2 TPST2 IL2RB SEZ6L TMPRSS6 PVALB TFIP11 LOC100507599 SRRD HPS4 ASPHD2 SYN3 MIR548J MB SCUBE1 EIF3D CACNG2 MYH9 MIAT CRYBB1 CRYBA4 MN1
MCM5 CIMIP4 MIR3924 MYO18B TIMP3 GRK3 ISX APOL6 C1QTNF6 APOL3 SCARNA3 LOC100507657 IFT27 ELFN2 SHISAL1 CYTH4 FOXRED2 TST KCTD17 HMOX1 MPST GRAP2 SACK1F LARGE1 RAC2
LOC100130899 MCHR1 TOM1 MIR3909 NCF4 TXN2 FBLN1 ENTHD1 AP1B1P1 SLC5A1 C22orf42 LARGE-AS1 HMGXB4 SSTR3 LL22NC01-81G9.3 CSF2RB MPPED1 SGSM3 MRTFA SLC25A17 RBX1 DNAJB7 XPNPEP3 ST13 RFPL2
MIR185 TANGO2 MIR4766 TMEM191B RIMBP3 PI4KAP1 KLHL22 LOC729461 FAM230B DGCR6L YWHAH YWHAH-AS1 MIR4764 SCARF2 USP41P ZNF74 SERPIND1 MED15 PI4KA PITPNB PI4KAP2 RIMBP3C TMEM191C HIC2 SNAP29
RFPL3 RFPL3S TMEM191A BPIFC RTCB LOC339666 CRKL SLC5A4 P2RX6 SLC7A4 APOL5 SEPTIN5 GP1BB SEPT5-GP1BB LRRC74BNL MIR3618 MIR1306 AIFM3 LZTR1 TNRC6B ADSL RIMBP3B TTLL12 THAP7 THAP7-AS1
REXO6P POM121L8P RTL10 TXNRD2 PHF21B MIR649 DGCR8 LOC100132705 GGT2P P2RX6P LRRC74B RBFOX2 GNB1L BCRP2 RANBP1 TRMT2A RTN4R ZDHHC8 LOC388849 EQTN TEK LOC284865 LINC00896 ARVCF MIR1286
MIR1281 UBE2L3 COMT SDF2L1 YDJC MIR301B CCDC116 MIR130B MIR4761 PPIL2 FBXO7 TBX1 EFCAB6-AS1 YPEL1 POM121L4P TSPO MCAT ACKR1 KIAA0930 LRP5L DEPDC5 MIR3199-1 MIR3199-2 MIR1249 LOC100506737
DKK1 PRKG1-AS1 TTC28-AS1 MAPK1 ARHGAP8 ADORA1 PRR14L PRR5-ARHGAP8 PARVB BMS1P20 IGLL3P SULT4A1 SIRAL2 LOC100652901 UPK3A CRYBB2P1 PARVG PRR5 RTL6 MBL2 PISD PNPLA3 SFI1 LINC00207 SAMM50
RIBC2 NUP50-DT NUP50 VPREB1 MYOG MYBPH EFCAB6 GRAMD1B LINC00229 PNPLA5 CHI3L1 OR8D1 HDHD5 PCDH15 OR6N2 OR6N1 OR6K6 LIMD1-AS1 RXRG NRGN PPFIA4 LMX1A LINC00885 IL17RA TMEM121B
HDHD5-AS1 VSIG2 ADA2 CECR3 LOC100508227 LOC100506422 OR6K3 ROBO4 ROBO3 RPUSD4 HEPACAM HEPN1 TNK2-AS1 PKNOX2 TNK2 GAB4 KIAA0040 SIRAL1 OR6K2 RGS4 CECR7 OR10T2 ESAM TNN CAPN9
MTRNR2L5 MNDA SLC60A1 LOC284578 MELTF-AS1 RHD LOC100506271 BCL6 B3GAT1 IGSF9B LOC400794 LRRC52 SMC1B LOC100131635 RTP2 OR10J1 MELTF METTL13 SRPRA DPT FOXRED1 MIR4493 APCS OR10J5 RGS5
KIRREL3 RTP1 CPE GLB1L2 CSTF2T CDK18 LOC100128239 MASP1 SCN3B SLC37A2 MIR578 MIR4697 GK3 TRIM60 TRIM61 FAM218A ZWINT LOC100128242 ZNF202 LOC100507283 MSANTD2 LOC100130428 OR10J3 TNR CLMP
MIR557 LOC100505918 ELK4 KLHL2 HRG FETUB TUSC1 CRTAM DNAJB11 AHSG APELA LOC253573 OR6X1 MIR4499 LOC100505795 RTP4 ADAMTS8 XCL2 XCL1 MIR4448 TAF5L SDHAP1 MIPEPP3 MSMO1 ANKRD36BP1
SFT2D2 TBX19 ST14 SIAE SPA17 TBCCD1 CRYGS TMEM192 MIR548F1 FCER1A SMIM31 SLC45A3 SST PGBD5 TFRC VASH2 MGST3 PIGC TIRAP CRYL1 BSX MAP6D1 SNORD14E SNORD14D SNORD14C
HSPA8 YEATS2 DCPS ALDH9A1 LOC440700 SNORA81 SNORA4 RFC4 SNORA63 MIR1248 EIF4A2 SNORD2 COQ8A LOC341056 PARL KIRREL3-AS2 ST6GAL1 MIR3167 FYRD1 RAB4A KIRREL3-AS3 URB2 TMEM218 TIPRL MYOC
VWA5A OR4D5 OR6T1 ADAMTS15 APLP2 LOC100506023 FLI1 TTTY2 TTTY1 TTTY8 TTTY7B TTTY21 PANX3 RPL39L OR8B8 B3GAT1-DT OR6M1 KNG1 TADA1 PRDX6 JHY POGK GSEC ST3GAL4 OR8A1
SPATA19 ACTA1 LINC00424 OR8B12 PATE2 PATE1 PATE3 TP63 ABCB10 OR8G2P OR10S1 MIR944 KCNJ5-AS1 KCNJ5 TTTY22 NPHS2 OR8B2 OR8D4 OR8B3 FEZ1 IL1RAP CCDC15 TMEM45B ADIPOQ-AS1 FMO9P
ADIPOQ OR10G7 MGC39545 TMEM225 SENCR NTM CLDN1 DDX25 OR8B4 OR8G5 OR8G1 COLGALT2 RHOU TDRD5 PATE4 LOC338667 ATP1B1 OR10G4 OR10G9 OR10G8 LINC00539 GJB2 LINC02873 ATP13A5 OR8D2
NFRKB SLC19A2 KCNJ1 CLDN16 PUS3 HYLS1 CDON P3H2 ACRV1 LOC100507431 PRDM10 ZNF648 ZBTB44 C1orf198 BPY2C CDY1 TTTY17C DAZ3 DAZ4 GOLGA2P3Y TTTY3 TTTY4C CSPG4P1Y TMEM207 BARX2
OPCML CCDC185 KIAA1614 NUP133 LINC00626 ZNF281 SPMIP3 CCSAP LINC00862 SPHAR DDX59 LINC00272 AXDND1 SNX19 PRAMENP RBMY1A3P TSPY8 TSPY1 TSPY4 TSPY3 FAM197Y2 FAM197Y1 FAM197Y5 FAM197Y8 TSPY10
FAM197Y3 FAM197Y6 FAM197Y4 TTTY20 RBMY3AP FAM197Y7 LOC100507548 LINC00540 BRINP2 PRRX1 LOC100127910 GJB6 PLAAT1 VAMP4 MGC2889 LOC729305 LOC100505991 TNFRSF19 LOC100130507 GORAB KIF14 TP53AIP1 GLB1L3 STT3A EI24
TNFSF4 CHEK1 NCAPD3 VPS26B THYN1 TLL1 ACAD8 MIR199A2 MIR214 MIR3120 DNM3OS DNM3 LINC00327 MROH9 TNFSF18 SAP18 TEDDM1 GLUL FGF9 LINC01142 PRRC2C LOC100509303 JAM3 TMCO1 MIPEP
MIR488 TOP1P1 SLC9C2 C4BPB TRIM11 SKA3 C1orf21 NTM-AS1 LINC02817 MRPL57 NTMT2 MIR3119-1 MIR3119-2 PRG4 MAP1LC3C CCDC181 NME7 TSEN15 BLZF1 RNASE7 PRDM10-DT IL17D TRIM17 SOAT1 EEF1AKMT1
FMO4 ZDHHC20 MIR28 ETS1 C4BPA TPPP2 RNASE13 TBCE FMO1 FGF12 MICU2 RNU6-59P IFT88 FMO2 PCOTH FMO6P PAPPA2 AURKAP1 LYPLAL1 KCNK1 C1QTNF9B PCNX2 NR5A2 LYPLAL1-AS1 MIR4427
OR2T8 OR2W3 RNF2 OR11L1 NTPCR LHX9 TRIM58 FMO3 SACS-AS1 NIBAN1 GMNC MIR1295A MIR1295B C1orf53 XPO4 SACS SNAR-I EDEM3 OR2AK2 OR2L8 ANKRD45 DISP1 SLC30A10 MARK1 LOC730159
RAB3GAP2 PAK4 LINC00538 PBX1 PROX1-AS1 GS1-279B7.1 JMJD4 LOC100130093 BROX FAM177B ZNF847P AIDA KLHL20 SYCN NCCRP1 RPS6KC1 ATP6V1G3 SGCG RBM34 ANGEL2 MIR664A SNORA36B ZNF669 KLHL24 MYH7
NEK7 MIR208B ZNF695 CHRM3 ARHGAP32 MYH6 ZNF678 TOMM20 SNORA14B LINC02897 ADSS2 LINC00210 RGS1 RGS13 HMCN1 MIR181A1HG PTPRC ZNF670-ZNF695 XPR1 PLA2G4A MIR330 EML2-AS1 LATS2 ELAVL2 EML2
MIR208A DISC2 LOC100506114 POLD1 MAP10 EPRS1 SPIB BIK MIR215 MIR194-1 RNU6-58P SIPA1L2 BASP1P1 IARS2 MIR4426 RPS7P5 OSTN NDRG2 TATDN3 ZNF670 UTS2B ATP6V0A4 PYDC2 GPR4 PTGS2
EMC10 GARIN5A IVNS1ABP MIR181B1 MIR181A1 MYBPC2 CCDC50 JOSD2 MAP3K21 RGS2 CDC42BPA CMTM5 BPY2B TTTY3B TTTY17B TTTY4B CDY1B GOLGA2P2Y BPNT1 LOC100130331 GGPS1 OR14A16 OSGEP ZNF124 CHRM3-AS2
CRB1 FLVCR1-DT MRPS14 FLVCR1 ZP4 OR6F1 LOC100653247 CFH APEX1 TPR CFHR2 TTTY13 CFHR5 CACYBP F13B ASPDH KCNK2 ACAP2 RGS21 UBASH3B OR1C1 USH2A ZBTB41 ASPM DUSP10
COP1 SWT1 KCTD3 ESRRG CDC73 LOC100506929 OR2T4 MIR1278 WDR87 TRMT1L OR14C36 DENND1B DUSP22 SNAR-F TMEM213 B3GALT2 CFHR3 SPATA45 DHRS1 GREM2 CHST8 LOC100631378 PDC RO60 CALM3
MIR4735 DISC1 PTGIR SPATA17 GPATCH2 PIP4P1 KCNT2 IL25 LRRC4B OCLM LRP3 UCHL5 ODR4 LOC644554 RNASE8 LINC01139 LILRB5 OPA3 GLRX2 SLC7A10 MIR4428 CCNP ACP7 CACNA1I TTC9B
B3GNT8 KIR2DL3 CDC42EP5 MIR3123 LENG8 PLD5 LILRB2 KLHL33 GPR52 LENG9 ERICH4 MIR4752 DMAC2 KIR3DL3 TTYH1 KIR2DL2 SUSD4 LAIR2 PPP5D1P GRID2 ARID4B RYR2 RBM23 LINC01239 NKPD1
MAP3K10 LAIR1 BAX SULT2B1 KIR3DX1 CENPL PNMA8B KCTD15 FBXO27 KIRREL1 REM2 LRP10 PNMA8A MIR4753 RABGGTA CEBPA CEBPA-DT NLRP9 PSMB11 ARHGEF40 ZNF569 LILRA3 KIR3DL2 TRAPPC6A LILRP2
BLOC1S3 CFHR1 PEPD DHX34 PSMB5 KIR2DL1 NOP53 SNORD23 PRMT5-AS1 ZNF570 KIR2DS4 PRMT5 NLRP7 TGM1 LILRA5 VASP NCR1 TEP1 EHD2 IPO4 FCAR CCDC8 RNF31 LILRA4 DLG1
CEACAM4 LILRA1 RGS9BP NEDD8 NEDD8-MDP1 C5AR2 C5AR1 ANKRD27 IRF9 CHMP4A TSSK4 MDP1 PNP GMPR2 TINF2 TM9SF1 PSME2 CACNA1E REC8 LILRA2 THTPA AP1G2 TSNAX-DISC1 TDRD12 CEACAM21
HHAT ZNF793 ZNF573 NUDT19 NLRP12 NUCB1 DCAF11 SPACA4 INAFM1 ABHD4 EMC9 PSMC4 F5 NLRP11 FITM1 PSME1 RFPL4A ZSCAN1 JPH4 SACK1E CCDC9 PDCD5 CBLN3 ZNF135 ZFHX2
LILRB1 SLC7A9 ZNF781 ZFP30 ZNF540 TTTY23 DHDH ZNF607 ZNF571 BBC3 ZNF571-AS1 LOC400692 TULP2 RFPL4AL1 BICRA PCK2 CPNE6 NRL LILRB4 MIR3190 MIR3191 DMRTA1 CFHR4 DAD1 LOC100128398
LINC00662 USP29 ZNF606 MIR373 RABGAP1L MIR518A1 MIR526A2 MIR518E MIR516B1 MIR518D ZIM3 ZNF420 MIR372 MIR371B MIR371A LPP MIR519A1 MIR527 AURKC MIR522 MIR518A2 MIR521-1 MIR520H MIR517C ZNF264
TMEM253 RASAL2 ZNF568 ZNF418 KHNYN RPL18 FUT2BP DBP ZNF256 CA11 LOC349160 SPHK2 MIR520A MIR516B2 MIR517B MIR520G MIR520D MIR520C MIR521-2 MIR519D MIR526A1 MIR524 MIR517A MIR518C MIR523
MIR525 MIR520B MIR518B MIR518F MIR526B MIR519B ZNF219 NTN5 MIR1323 MIR520E MIR498 ZNF345 MIR520F MIR1283-1 MIR519C MIR515-2 MIR519E MIR515-1 MIR516A1 MIR1283-2 ZNF780B HAUS4 DUXA NFKBIA CHRM2
MIR519A2 MIR516A2 CARMIL3 C19orf18 EFS ZNF417 LOC154872 GPR37 OXA1L ZNF780A ZNF546 MIR4707 C14orf93 MIR512-2 MIR512-1 ZNF829 PCAT19 ZNF470 SLC39A2 ZNF331 FAM90A27P MIR490 PTN IL27RA ZNF234
AJUBA BIRC8 DPRX EPN1 ZNF814 SLC22A17 ZFP28 SLC7A8 METTL17 LOC284379 LOC100506664 PIGZ DHRS4L1 POT1 ZNF226 RNASE2 KIR2DL4 KIR3DL1 RFX1 RLN3 ZNF525 ZNF845 DHRS2 C1orf105 B3GALNT2
LOC100507513 OR10G3 ASTN1 ZNF813 ZNF227 SDR39U1 ZNF112 BRME1 ZNF761 DCAF15 PODNL1 TPM3P9 CYP4F8 ZNF233 ZNF235 ZNF765 CC2D1A CYP4F3 BCL2L2 PPP1R3E PABPN1 BCL2L2-PABPN1 LINC00596 HOMEZ SAE1
SUPT16H SALL2 CMA1 RNASE3 EXOC3L2 NGDN RNASE2CP KCNH1 CTSG PARP2 DHRS4-AS1 SNORD8 SNORD9 GZMB RPGRIP1 OR2T11 PROX1 GZMH KCNN1 METTL3 DHRS4 CCDC124 CHD8 RNASE4 ANG
TOX4 PPP5C OR5AU1 RPL18A JAK3 SNORA68 SLC5A5 DHRS4L2 RAB2B B3GNT3 OBSCN RNASE1 MIR4798 OR2T10 INSL3 EDDM3A LOC374890 NSL1 NAXD GOLGA2P9
